# MP_INCREASED_MEMORY_MARKER_NK_CELL_NUMBER

Organism: Mus musculus
Source: MSigDB 2026.2.Mm, Mammalian Phenotype Ontology

increase in the number of memory-marker NK cells with a CD44+ CD62L- phenotype

Members (9):
- Cxcr2 (C-X-C motif chemokine receptor 2)
- Bach2 (BTB and CNC homology, basic leucine zipper transcription factor 2)
- Arpc1b (actin related protein 2/3 complex, subunit 1B)
- Pepd (peptidase D)
- Gmds (GDP-mannose 4, 6-dehydratase)
- Tmem127 (transmembrane protein 127)
- Cog6 (component of oligomeric golgi complex 6)
- Spink14 (serine peptidase inhibitor, Kazal type 14)
- Sik3 (SIK family kinase 3)

Exact source: MP:0013427
